Organism: Homo sapiens
Source: Gene Ontology annotations
Aspect: biological process
Evidence codes: IBA biological aspect of ancestor; IDA direct assay; IEA electronic annotation; IMP mutant phenotype; TAS traceable author statement

Genes annotated directly (3):
- SLC25A15 (solute carrier family 25 member 15): involved in, TAS PMID:10369256; IBA
- SLC25A2 (solute carrier family 25 member 2): involved in, IDA PMID:12807890; IBA
- SLC25A29 (solute carrier family 25 member 29): involved in, IMP PMID:19287344; IBA; IEA

GO term: mitochondrial L-ornithine transmembrane transport
The process in which L-ornithine is transported across a mitochondrial membrane, into or out of the mitochondrion.
Identifier: GO:1990575
Parent terms: is a L-ornithine transmembrane transport; is a mitochondrial transmembrane transport
